# ZNF230 (zinc finger protein 230)

Organism: Homo sapiens
Source: ChEA3 tissue library, innate immunity
Content: genes co-expressed with the factor in samples of this tissue

Co-expressed genes (300):
IRF2, ZNF223, ZNF567, ZNF350, ARMH3, ZNF79, RMC1, PARP11, COX4I1P2, AC007919.18, RP11-686D22.7, RNF114, POLK, MITD1, TRGV3, COPS5, RAP1AP, GTF3C3, STX17, TSG101, DUSP11, GIMAP2, NSUN3, IRAK4, RP11-727A23.1,
AC067945.3, NSUN5, STAT2, RPL7P7, MRPS10P1, FASTKD3, LIPT1, POT1, ZNF773, TINF2, RP11-79D8.2, RHEBL1, RP11-231C14.6, MTND5P14, ZAR1L, CASP10, ZNF28, VRK2, CPSF3, MED17, UBE2D3, KDM6A, ZNF699, TANK, MTND4P14,
CTD-2186M15.1, TRMO, PARP9, ZNF557, RP13-580B18.1, KTI12, RP11-118B18.3, ASB7, ZNF615, RPL23AP97, ANKK1, RBBP9, HBP1, FAM25EP, OR5T1, CTB-55P19.1, BOLA3P2, PIGH, CTC-394G3.1, DUX4L18, IRF9, RP11-175I17.6, AP000445.1, SP100, TRIM38,
RP5-860F19.8, ACOT9, RP11-96C23.12, SETP16, RP11-397G17.1, KLF2P1, COPS4, RP11-261B23.2, ZNF92, MTND2P6, NOX1, FTH1P24, APOBEC2, SAT1, XRCC4, GPATCH1, SUDS3P1, NUBP1, TRIM22, OSER1, TMEM202, TMEM135, RP3-425C14.6, RP13-395E19.4, MRPS22,
TTLL13, TICAM2, EXOSC8, SLC31A2, FLAD1, DHX8, RP11-1378G18.1, RP4-675G8.3, GIMAP8, SI, NUP98, RP11-49C9.2, TGS1, PLSCR1, AC243756.1, WFDC2, POLR3C, TNFSF13B, BECN1, FMO1, TMEM260, IL40, ANAPC10, PIAS1, OAS1,
PPIAP33, ATP6V0A2, ANKRD49, SLFN12, TBCCD1, ZNF222, CYB561D1, SETP22, DTX3L, CMTR2, NPM1P29, VPS29, TBK1, PSMB8, GK, TRIP4, ZNF701, HLA-E, RP11-756P10.3, XXBAC-BPG111L9.11, RP11-114G11.3, PTK2B, PRR9, PSMB9, ZNF224,
CCNDBP1, ELF1, PRH1, GOSR2, FBXO4, NPPA, AZI2, DUXA, RP11-544M22.13, CAPN3, OLAH, RBM48, RP11-15J10.8, INPP5K, ADPGK, AC068522.4, HSPA8P14, DND1, CCDC77, ZNF410, NAT1, FBXO6, ZNF649, USP15, HSPBAP1,
ERP44, PSMA1, DGKE, SHLD2P3, RP13-130D24.1, ZNF155, LAP3, TRIM34, CTC-454I21.3, RP11-157K17.5, RNF32, ZSCAN20, YY1AP1, TMPPE, RARS2, PHF5A, ZSCAN4, TASL, RAMACL, SPRTN, TOR1B, ABCB7, CYREN, RP11-531F16.3, EIF2B2,
ING3, ARHGAP15, PSMA4, HMGCL, TAP1, POLR1HASP, INPP5B, HNRNPA3P9, RP11-745A24.1, BTN3A3, BTN2A1, TMEM53, SNAP23, AC005752.10, UBE2L6, HARBI1, MCM9, RBCK1, ACTR8, RTCB, ZSWIM3, RP11-69L16.5, ZNF227, TRIM6, TBCC,
NDE1, NPY6RP, XAF1, CYP11A1, TATDN3, SACK1E, PLEKHA3P1, MIS12, NMI, KLHDC7B, EEF1A1P6, MAT2B, AL513412.1, PRPS2, TBP, STAT1, B2M, ST7L, RP11-606M12.1, ZBTB3, HAX1, TMEM209, MRPS18C, BSDC1, BCL2L14,
MTERF3, RP11-1094M14.8, EPSTI1, NUP62, ADAM20, VTI1A, CHTOP, AL365273.1, CWF19L1, TRAPPC4, GCC1, TNFSF10, CFL1P1, MRPL16, RWDD2B, MYNN, RLIMP1, ANKRD22, ABCC2, ZNF143, ZNF141, RP11-411B10.4, SAMD9, ZNF687, MIOX,
STYXL1, BRCA2, MSL3, VMA12, ZNF429, TENT5A, CD80, DCLRE1C, FAM120B, MTERF1, WASHC3, THAP6, ZNF552, MRPL10, C21orf91, CHURC1, SUMO2P8, ZDHHC13, RPS21P4, RP11-686D22.3, ZNF17, IFI16, TRIM21, PARP14, UEVLD
